Organism: Homo sapiens
Source: Enrichr library lncHUB lncRNA Co-Expression
Set type: genes whose expression correlates most with the named gene across public RNA-seq samples
Resource: https://amp.pharm.mssm.edu/lnchub/

Genes (100):
- ABCB5 (ATP binding cassette subfamily B member 5)
- ADIG (adipogenin)
- ALX1 (ALX homeobox 1)
- ASB11 (ankyrin repeat and SOCS box containing 11)
- ATP6V0A1 (ATPase H+ transporting V0 subunit a1)
- B4GAT1 (beta-1,4-glucuronyltransferase 1)
- BEX2 (brain expressed X-linked 2)
- BEX4 (brain expressed X-linked 4)
- C10orf90 (chromosome 10 open reading frame 90)
- C12orf76 (chromosome 12 open reading frame 76)
- C16orf96 (chromosome 16 open reading frame 96)
- CABLES1 (Cdk5 and Abl enzyme substrate 1)
- CAMK2B (calcium/calmodulin dependent protein kinase II beta)
- CAPN3 (calpain 3)
- CDS2 (CDP-diacylglycerol synthase 2)
- CELF6 (CUGBP Elav-like family member 6)
- CNNM1 (cyclin and CBS domain divalent metal cation transport mediator 1)
- CRTAC1 (cartilage acidic protein 1)
- CYGB (cytoglobin)
- DCAKD (dephospho-CoA kinase domain containing)
- DMRTC1 (DMRT like family C1)
- DYNC1I1 (dynein cytoplasmic 1 intermediate chain 1)
- EFCAB5 (EF-hand calcium binding domain 5)
- EFR3B (EFR3 homolog B)
- ENTREP1 (endosomal transmembrane epsin interactor 1)
- EPM2A (EPM2A glucan phosphatase, laforin)
- FAM53B (family with sequence similarity 53 member B)
- FLYWCH1 (FLYWCH-type zinc finger 1)
- GAPDHS (glyceraldehyde-3-phosphate dehydrogenase, spermatogenic)
- GNG7 (G protein subunit gamma 7)
- GPR143 (G protein-coupled receptor 143)
- GPR61 (G protein-coupled receptor 61)
- GPRASP1 (G protein-coupled receptor associated sorting protein 1)
- GRID1 (glutamate ionotropic receptor delta type subunit 1)
- GRIN2C (glutamate ionotropic receptor NMDA type subunit 2C)
- HABP4 (hyaluronan binding protein 4)
- HDAC5 (histone deacetylase 5)
- HDHD2 (haloacid dehalogenase like hydrolase domain containing 2)
- HSD17B14 (hydroxysteroid 17-beta dehydrogenase 14)
- IFTAP (intraflagellar transport associated protein)
- IGSF11 (immunoglobulin superfamily member 11)
- INAFM2 (InaF motif containing 2)
- IPO13 (importin 13)
- IYD (iodotyrosine deiodinase)
- KCNQ5 (potassium voltage-gated channel subfamily Q member 5)
- KIAA1614 (KIAA1614)
- KIF1A (kinesin family member 1A)
- LGI3 (leucine rich repeat LGI family member 3)
- LNP1 (leukemia NUP98 fusion partner 1)
- LRRC39 (leucine rich repeat containing 39)
- LRRN4CL (LRRN4 C-terminal like)
- LURAP1 (leucine rich adaptor protein 1)
- MAP2K5 (mitogen-activated protein kinase kinase 5)
- MLANA (melan-A)
- MTCH1 (mitochondrial carrier 1)
- MYEF2 (myelin expression factor 2)
- NAP1L5 (nucleosome assembly protein 1 like 5)
- NPM2 (nucleophosmin/nucleoplasmin 2)
- NRG3 (neuregulin 3)
- NUDT3 (nudix hydrolase 3)
- OSTM1 (osteoclastogenesis associated transmembrane protein 1)
- OTOS (otospiralin)
- P2RX6 (purinergic receptor P2X 6)
- PAX3 (paired box 3)
- PIP4K2A (phosphatidylinositol-5-phosphate 4-kinase type 2 alpha)
- PKNOX2 (PBX/knotted 1 homeobox 2)
- PLEKHH1 (pleckstrin homology, MyTH4 and FERM domain containing H1)
- PNMA3 (PNMA family member 3)
- PNMA6A (PNMA family member 6A)
- PPP2R5B (protein phosphatase 2 regulatory subunit B'beta)
- PRCD (photoreceptor disc component)
- PRTG (protogenin)
- RASGRP3 (RAS guanyl releasing protein 3)
- RGS20 (regulator of G protein signaling 20)
- RGS8 (regulator of G protein signaling 8)
- RILPL1 (Rab interacting lysosomal protein like 1)
- RTTN (rotatin)
- SHF (Src homology 2 domain containing F)
- SIAH1 (siah E3 ubiquitin protein ligase 1)
- SLC6A17 (solute carrier family 6 member 17)
- SMIM29 (small integral membrane protein 29)
- SNTA1 (syntrophin alpha 1)
- SOX10 (SRY-box transcription factor 10)
- SOX6 (SRY-box transcription factor 6)
- SPACA1 (sperm acrosome associated 1)
- STK32A (serine/threonine kinase 32A)
- SYNPR (synaptoporin)
- TAGLN3 (transgelin 3)
- TERF2IP (TERF2 interacting protein)
- TMCC2 (transmembrane and coiled-coil domain family 2)
- TMEM145 (transmembrane protein 145)
- TMEM200C (transmembrane protein 200C)
- TMOD1 (tropomodulin 1)
- TPO (thyroid peroxidase)
- TRPM1 (transient receptor potential cation channel subfamily M member 1)
- TSGA10IP (testis specific 10 interacting protein)
- TSTD2 (thiosulfate sulfurtransferase like domain containing 2)
- UCK1 (uridine-cytidine kinase 1)
- USP51 (ubiquitin specific peptidase 51)
- ZNF540 (zinc finger protein 540)

Gene list: LINC02232
